retinoate biosynthesis II
Homo sapiens, Biocyc, Enrichment Map gene sets

Identifier: PWY-6875

Genes (4):
- RBP1 (retinol binding protein 1)
- RBP4 (retinol binding protein 4)
- RBP5 (retinol binding protein 5)
- XDH (xanthine dehydrogenase)
